# reelin-mediated signaling pathway

Organism: Homo sapiens
Source: miEAA, miRPathDB GO Biological process mature

microRNAs (2):
hsa-miR-126-3p hsa-miR-31-3p
